# congenital merosin-deficient muscular dystrophy 1A

Organism: Rattus norvegicus
Source: Rat Genome Database disease ontology annotations
Evidence codes: ISO sequence orthology; ISS sequence or structural similarity

A congenital muscular dystrophy characterized by autosomal recessive inheritance of muscle weakness that is apparent at birth or in the first 6 months of life and frequent development of periventricular white matter abnormalities that has material basis in homozygous or compound heterozygous mutation in the LAMA2 gene on chromosome 6q22.

Genes annotated directly (6):
- Aadac (arylacetamide deacetylase): ISO from ClinVar PMID:21681106
- Atm (ATM serine/threonine kinase): ISO from ClinVar PMID:21665257
- Bche (butyrylcholinesterase): ISO PMID:12383920
- Lama1 (laminin subunit alpha 1): ISO from ClinVar PMID:25741868
- Lama2 (laminin subunit alpha 2): ISO from CTD; ISO from OMIM; ISO from ClinVar PMID:10022829; 1 more | treatment, ISO PMID:28714989
- Tp53 (tumor protein p53): ISO from ClinVar PMID:124622

Identifier: DOID:0110636
Synonyms: CMD1A; congenital muscular dystrophy due to laminin alpha2 deficiency; LAMININ ALPHA 2-RELATED DYSTROPHY; MDC1A; merosin-deficient congenital muscular dystrophy; merosin-negative congenital muscular dystrophy
Parent terms: is a congenital muscular dystrophy; is a autosomal recessive disease
Child terms with annotated genes: Congenital Muscular Dystrophy due to Partial LAMA2 Deficiency (1)
